GO term: pyrimidine nucleobase salvage
Species: Arabidopsis thaliana
Database: Gene Ontology annotations
Description: Any process that generates pyrimidine nucleobases, 1,3-diazine organic nitrogenous bases, from derivatives of them without de novo synthesis.
Identifier: GO:0043100
Synonyms: pyrimidine base salvage
Parent terms: is a pyrimidine-containing compound salvage; is a pyrimidine nucleobase biosynthetic process
Child terms with annotated genes: uracil salvage (1)
Aspect: biological process
Evidence codes: IBA biological aspect of ancestor; IMP mutant phenotype; TAS traceable author statement

Genes annotated directly (3):
- NCS1 (permease, cytosine/purines, uracil, thiamine, allantoin family protein): acts upstream of or within, IMP PMID:22474184 | involved in, IBA
- UPS1 (ureide permease 1): involved in, TAS PMID:15308648
- UPS2 (ureide permease 2): involved in, TAS PMID:15308648

Further genes annotated to more specific terms (1):
- UPP (uracil phosphoribosyltransferase)
